Organism: Bos taurus
Source: Gene Ontology annotations
Aspect: biological process
Evidence codes: IEA electronic annotation

Genes annotated directly (1):
- LRRK2 (leucine rich repeat kinase 2): involved in, IEA

Further genes annotated to more specific terms (2):
EDNRB MAP3K13

GO term: regulation of neuron maturation
Any process that modulates the frequency, rate or extent of neuron maturation, the process leading to the attainment of the full functional capacity of a neuron. This process is independent of morphogenetic change.
Identifier: GO:0014041
Parent terms: is a regulation of neuron differentiation; is a regulation of cell maturation
Regulates: regulates neuron maturation
Child terms with annotated genes: positive regulation of neuron maturation (1); negative regulation of neuron maturation (1)
